UGUAUGU
Mus musculus, miEAA, miRBase Seed family mature

microRNAs (3):
- mmu-miR-297a-5p
- mmu-miR-297b-5p
- mmu-miR-297c-5p
